Gene list: CHSY3
Species: Homo sapiens
Database: Enrichr library BioPlex 2017
Set type: proteins that physically interact with the named protein or belong to its complex
Resource: http://bioplex.hms.harvard.edu/

Genes (14):
- GOLPH3 (golgi phosphoprotein 3)
- LRFN4 (leucine rich repeat and fibronectin type III domain containing 4)
- STK17B (serine/threonine kinase 17b)
- MGAT4C (MGAT4 family member C)
- PLAUR (plasminogen activator, urokinase receptor)
- ADAM21 (ADAM metallopeptidase domain 21)
- CCPG1 (cell cycle progression 1)
- P3H4 (prolyl 3-hydroxylase family member 4 (inactive))
- RMND1 (required for meiotic nuclear division 1 homolog)
- CHSY1 (chondroitin sulfate synthase 1)
- ISLR (immunoglobulin superfamily containing leucine rich repeat)
- GDPD5 (glycerophosphodiester phosphodiesterase domain containing 5)
- SIAE (sialic acid acetylesterase)
- SCGB2A2 (secretoglobin family 2A member 2)
